Life stage: 431 min post first-cleavage Ce
Species: Caenorhabditis elegans
Database: WormBase development annotations
Description: The time period encompassing the 431st minute post first cleavage at 20 Centigrade with respect to Sulston's lineage tree.
Identifier: WBls:0000542
Parent terms: is a occurrent; is a C. elegans life stage occurring during 1.5-fold embryo; part of 1.5-fold embryo Ce

Genes expressed at this stage: WBPaper00040986 (56):
- moe-3 (CCCH-type zinc finger protein moe-3)
- nhr-25 (Nuclear hormone receptor family member nhr-25)
- egl-27 (Egg-laying defective protein 27;GATA-type domain-containing protein)
- ama-1 (DNA-directed RNA polymerase II subunit RPB1)
- ceh-43 (Homeobox domain-containing protein;Homeobox protein ceh-43)
- sdz-28 (BTB domain-containing protein)
- dsl-1 (Delta-like protein dsl-1)
- zip-8 (bZIP transcription factor 8)
- ceh-21 (Homeobox protein ceh-21)
- elt-1 (GATA-type domain-containing protein;Transcription factor elt-1)
- C50F7.5 (Basic proline-rich protein)
- ceh-6 (Homeobox protein ceh-6)
- mnm-2 (Zinc finger protein mnm-2)
- ceh-16 (Homeobox protein engrailed-like ceh-16)
- saeg-2 (Suppressor of activated egl-4 protein 2)
- ges-1 (Gut esterase 1)
- nhr-49 (NR LBD domain-containing protein;Nuclear hormone receptor family member nhr-49)
- cep-1 (Transcription factor cep-1)
- madf-10 (MADF domain-containing protein)
- cdc-5L (Cell division cycle 5-like protein)
- mab-5 (Homeobox protein mab-5)
- die-1 (C2H2-type domain-containing protein)
- F21D5.9 (C2H2-type domain-containing protein)
- nhr-68 (NR LBD domain-containing protein;Nuclear hormone receptor family member nhr-68)
- ttx-3 (LIM/homeobox protein ttx-3)
- lin-39 (Homeobox protein lin-39)
- gadr-1 (pseudo)
- rbm-26 (C3H1-type domain-containing protein;RRM domain-containing protein)
- unc-130 (Forkhead box protein unc-130)
- tbx-8 (T-box transcription factor tbx-8)
- R144.3 (C2H2-type domain-containing protein)
- sup-37 (C2H2-type domain-containing protein)
- rad-54.L2 (Helicase ARIP4;Helicase ATP-binding domain-containing protein)
- C25D7.10 (TPT domain-containing protein)
- nhr-171 (Nuclear receptor domain-containing protein)
- nfyb-1 (Nuclear transcription factor Y subunit nfyb-1)
- nhr-69 (Nuclear hormone receptor family member nhr-69)
- glp-1 (glp-1/Notch intracellular domain)
- pgp-3 (Multidrug resistance protein pgp-3)
- fkh-4 (Forkhead box protein fkh-4)
- pal-1 (Homeobox protein pal-1)
- myrf-2 (Myelin regulatory factor homolog 2, N-terminal)
- alr-1 (Homeobox ARX homolog alr-1)
- elt-6 (Transcription factor elt-6)
- cnd-1 (Neurogenic differentiation factor 1)
- egl-5 (Homeobox protein egl-5)
- dhhc-10 (Palmitoyltransferase)
- pha-4 (Defective pharyngeal development protein 4)
- ceh-41 (Homeobox domain-containing protein)
- tps-2 (Alpha,alpha-trehalose-phosphate synthase;Trehalose-6-phosphate phosphatase C-terminal domain-containing protein)
- eor-1 (C2H2-type domain-containing protein;Zinc finger protein)
- attf-4 (AT hook-containing protein attf-4)
- lin-26 (Transcription factor lin-26)
- lsy-27 (Zinc finger protein lsy-27)
- nhr-23 (Nuclear hormone receptor family member nhr-23)
- swsn-7 (ARID domain-containing protein;SWI/SNF chromatin remodeling complex subunit swsn-7)
